# Human betaherpesvirus 5 envelope glycoprotein B (gene: UL55)

Organism: Homo sapiens
Source: Enrichr library Virus-Host PPI P-HIPSTer 2020
Set type: human proteins that interact, or are predicted to interact, with a virus or viral protein
Resource: http://phipster.org/

Genes (9):
PTK2 PTK2B SFN YWHAB YWHAE YWHAG YWHAH YWHAQ YWHAZ
